PMC6824562-pone.0224148.s008.xlsx-LNCaP DOWN-GeneNames
Homo sapiens, Enrichr library Rummagene signatures

Study: PMC6824562
Set type: gene sets mined from supplementary tables of open-access papers
Resource: https://rummagene.com/

Labelled down (218):
DDX1, EIF2S1, EIF3D, TCEA1, PSMA7, PRDX1, TPT1, ITGB1, TPM4, GALNT2, SLIRP, CCT2, ANP32E, TRIP10, PGAM1, G6PD, P4HA1, YWHAQ, DERL1, SLC25A3, PFAS, GLS, ITGB6, EZR, CALU,
EIF6, MSN, PTGES3, HP1BP3, RUVBL2, TXN, COLGALT1, SQSTM1, AHNAK2, BASP1, NCLN, RAP1B, CAST, CYRIB, MCM6, MDH1, RPS5, NAA15, PYGL, FDPS, SUGT1, CTTN, IPO5, ANXA7, DARS1,
RUVBL1, SUPT16H, KPNA3, ACAT2, TLN1, ABCE1, SCFD1, HDAC1, DUT, PITPNB, FABP5P3, BAG2, CLNS1A, KARS1, EFHD2, SMARCA5, TXNL1, ARPC1B, CYB5R3, CCT3, FABP5, LGALS1, ADH5, AP3B1, PSME2,
STIP1, CAP1, CCT4, EIF2S2, CLIC1, SEPTIN7, HNRNPL, MOGS, MYH10, TUBA1C, NUDT5, GCLM, PNPT1, ANXA1, MYL6, RTN4, NNMT, CCT5, PGAM4, ABHD14B, ADAR, YWHAZ, TMX1, CFL2, SWAP70,
SLC3A2, OCIAD1, HPRT1, TMEM33, RAB13, RAN, LTA4H, YWHAH, TWF1, MYO1C, SPR, PSMC3, DECR1, PSMC1, HSD17B11, ACP1, TPT1P8, CANX, MANF, CISD2, UCHL1, SCO1, MCM4, CDC37, PFKP,
XPO1, CORO1C, DHX30, HNRNPAB, SRP54, PLEC, TPM3, GSTP1, LMNA, CCT8, KPNA2, ARL6IP1, HNRNPA2B1, HNRNPH3, FLNC, SERPINH1, CTPS1, PLS1, DNAJC9, ASPH, AHNAK, KPNB1, MGST1, TCP1, ALDOA,
MCM5, MAPRE1, CCT7, MTHFD1, USP14, MTHFD2, STAT1, KIF5B, PLS3, SPTAN1, SAE1, CLTC, PSMB2, VIM, RAB21, RANBP1, S100A6, SARNP, PKM, TXNDC12, KRR1, ALYREF, WDR1, ANXA5, MYH9,
SUB1, TOP2A, MTAP, PDIA6, AKR1B1, RPS3A, CTSA, B2M, TXNRD1, PFN2, CROCC, NUP93, SSRP1, TAGLN2, MYO1B, TKT, IMPA1, PRPF6, CLIC4, ERP29, SAR1A, LASP1, CCT6A, GNB1, RAP1BL,
CYB5B, VAPA, SPTBN1, TXNDC5, EFTUD2, P4HB, UBA2, CLTA, LRPPRC, SF3B3, ARF4, NUDCD2, PSMB3, NUP155, ESYT1, CAD, GNAI2, SDHA
